bone maturation
Rattus norvegicus, Gene Ontology annotations

A developmental process, independent of morphogenetic (shape) change, that is required for bone to attain its fully functional state.

Identifier: GO:0070977
Parent terms: is a animal organ maturation; part of bone development
Child terms with annotated genes: ossification involved in bone maturation (23)
Aspect: biological process
Evidence codes: IEA electronic annotation; ISO sequence orthology

Genes annotated directly (3):
- Fgfr3 (fibroblast growth factor receptor 3): involved in, ISO
- Gh1 (growth hormone 1): involved in, ISO
- Mbtps2 (membrane-bound transcription factor peptidase, site 2): involved in, IEA; ISO

Further genes annotated to more specific terms (23):
Dchs2 Adamts12 Snx10 Plxnb1 Thbs3 Lep Igf1 Ryr1 Ccdc154 Fat4 Ano6 Sema4d Ext1 Adamts17 Zbtb16 Ift80 Adamts7 Dchs1 Xylt1 Enpp1 Phospho1 Ebp Rhoa
